ANAZOLENE
Homo sapiens, DGIdb

Targets (5):
- POLK (DNA polymerase kappa): DTC
- THRB (thyroid hormone receptor beta): DTC
- USP1 (ubiquitin specific peptidase 1): DTC
- KAT2A (lysine acetyltransferase 2A): DTC
- VDR (vitamin D receptor): DTC
